GO term: androgen receptor signaling pathway
Species: Gallus gallus
Database: Gene Ontology annotations
Description: A nuclear receptor-mediated signaling pathway initiated by an androgen binding to an intracellular receptor of the nuclear receptor protein family, and ending with regulation of a downstream cellular process, e.g. transcription.
Identifier: GO:0030521
Synonyms: androgen receptor signalling pathway; nuclear-receptor-mediated androgen receptor signaling pathway
Parent terms: is a nuclear receptor-mediated steroid hormone signaling pathway
Aspect: biological process
Evidence codes: IBA biological aspect of ancestor; IEA electronic annotation

Genes annotated directly (3):
- AR (androgen receptor): involved in, IEA; IBA
- RWDD1 (RWD domain containing 1): involved in, IBA; IEA
- C1orf116 (C1orf116 homolog): involved in, IBA; IEA

Genes annotated directly: involved in, IEA (10):
A0A8V0XAB0, DDX17, DDX5, KDM3A, KDM4C, NKX3-1, PARK7, TMF1, ZDHHC7, ZMIZ1
